heart disease, ischemic
Homo sapiens, Harmonizome dataset GAD Gene-Disease Associations

disease cluster belonging to disease group cardiovascular (Genetic Association Database)

Set type: disease
Association: gene-disease associations curated from genetic association studies
Measurement: genetic association by data aggregation from genome-wide association and other genetic association studies

Genes (25):
THBS2, MMP3, PON1, THBS4, HMOX1, APOB, HIF1A, ITGB3, PECAM1, PPARG, APOA5, F7, SERPINE1, F5, ABCA1, LPL, GP1BA, MTHFR, FGB, PON3, PON2, CETP, APOE, NOS3, PPARA
